TRIM28 (tripartite motif containing 28)
Homo sapiens, TFLink, small-scale evidence

Targets (4):
- E2F3 (E2F transcription factor 3): chromatin immunoprecipitation assay, inferred by curator [GTRD, ReMap, TRRUST]; PMID 29087512, 29126285, 27924024, 23060449
- E2F4 (E2F transcription factor 4): chromatin immunoprecipitation assay, inferred by curator [GTRD, ReMap, TRRUST]; PMID 29087512, 29126285, 27924024, 23060449
- ID1 (inhibitor of DNA binding 1): chromatin immunoprecipitation assay, inferred by curator [GTRD, ORegAnno, PAZAR, ReMap, TRRUST]; PMID 21876767, 29126285, 26578589, 18971253, 27924024, 29087512
- ZNF274 (zinc finger protein 274): chromatin immunoprecipitation assay, inferred by curator [GTRD, ORegAnno, PAZAR, ReMap, TRRUST]; PMID 29126285, 26578589, 18971253, 27924024, 21170338, 29087512
